Uncinocarpus reesii 1704: curated Gene Ontology annotations
Source: UniProt-GOA
Evidence codes: EXP inferred from experiment; ISS sequence or structural similarity

alanine racemase activity (molecular function, GO:0008784)
- uncE (Alanine racemase uncE): enables, EXP PMID:40387549

metallocarboxypeptidase activity (molecular function, GO:0004181)
- ECM14 (Inactive metallocarboxypeptidase ECM14): NOT enables, ISS

signal peptidase activity (molecular function, GO:0009003)
- SEC11 (Signal peptidase complex catalytic subunit SEC11): enables, ISS

sphingomyelin phosphodiesterase D activity (molecular function, GO:0050290)
- UREG_04748 (Sphingomyelinase D): enables, ISS

endoplasmic reticulum membrane (cellular component, GO:0005789)
- SEC11: located in, ISS

extracellular region (cellular component, GO:0005576)
- ECM14: located in, ISS

vacuole (cellular component, GO:0005773)
- ECM14: located in, ISS
